multiple epiphyseal dysplasia due to collagen 9 anomaly
Homo sapiens, Rat Genome Database disease ontology annotations

A multiple epiphyseal dysplasia that has material basis in mutation in any of the members of the COL9A gene family (COL9A1, COL9A2, COL9A3).

Identifier: DOID:0070305
Parent terms: is a monogenic disease; is a multiple epiphyseal dysplasia
Child terms with annotated genes: multiple epiphyseal dysplasia 2 (1); multiple epiphyseal dysplasia 6 (1); multiple epiphyseal dysplasia 3 (1)
Evidence codes: IAGP association of genotype and phenotype

Genes annotated directly (1):
- COL9A2 (collagen type IX alpha 2 chain): IAGP from ClinVar PMID:28492532

Further genes annotated to more specific terms (2):
- COL9A1 (collagen type IX alpha 1 chain)
- COL9A3 (collagen type IX alpha 3 chain)
